Subarachnoid hemorrhage traumatic
Rattus norvegicus, miEAA, MNDR mature

microRNAs (301):
rno-let-7a-1-3p, rno-let-7a-2-3p, rno-let-7a-5p, rno-let-7b-3p, rno-let-7b-5p, rno-let-7c-5p, rno-let-7d-3p, rno-let-7e-3p, rno-let-7f-1-3p, rno-let-7f-2-3p, rno-let-7f-5p, rno-let-7i-3p, rno-miR-1-3p, rno-miR-100-5p, rno-miR-101a-3p, rno-miR-101a-5p, rno-miR-101b-3p, rno-miR-103-3p, rno-miR-106b-3p, rno-miR-106b-5p, rno-miR-107-3p, rno-miR-10a-5p, rno-miR-10b-5p, rno-miR-122-5p, rno-miR-124-3p,
rno-miR-1249, rno-miR-125a-3p, rno-miR-125a-5p, rno-miR-125b-5p, rno-miR-126a-3p, rno-miR-126a-5p, rno-miR-127-3p, rno-miR-128-3p, rno-miR-129-2-3p, rno-miR-129-5p, rno-miR-130a-3p, rno-miR-130b-3p, rno-miR-130b-5p, rno-miR-132-3p, rno-miR-132-5p, rno-miR-133a-3p, rno-miR-133a-5p, rno-miR-133b-3p, rno-miR-135a-3p, rno-miR-135a-5p, rno-miR-135b-5p, rno-miR-136-3p, rno-miR-136-5p, rno-miR-137-3p, rno-miR-138-1-3p,
rno-miR-138-5p, rno-miR-139-3p, rno-miR-139-5p, rno-miR-140-3p, rno-miR-140-5p, rno-miR-141-3p, rno-miR-142-3p, rno-miR-142-5p, rno-miR-143-3p, rno-miR-144-3p, rno-miR-145-5p, rno-miR-146a-5p, rno-miR-146b-5p, rno-miR-147, rno-miR-148b-3p, rno-miR-148b-5p, rno-miR-150-5p, rno-miR-151-3p, rno-miR-151-5p, rno-miR-152-3p, rno-miR-153-3p, rno-miR-154-5p, rno-miR-15b-3p, rno-miR-15b-5p, rno-miR-16-5p,
rno-miR-17-1-3p, rno-miR-17-5p, rno-miR-181a-1-3p, rno-miR-181a-5p, rno-miR-181b-5p, rno-miR-181c-5p, rno-miR-181d-5p, rno-miR-182, rno-miR-185-5p, rno-miR-186-5p, rno-miR-187-3p, rno-miR-188-5p, rno-miR-18a-5p, rno-miR-190a-5p, rno-miR-190b-5p, rno-miR-191a-3p, rno-miR-191a-5p, rno-miR-192-5p, rno-miR-193a-3p, rno-miR-194-5p, rno-miR-195-5p, rno-miR-196b-5p, rno-miR-199a-3p, rno-miR-199a-5p, rno-miR-19a-3p,
rno-miR-19b-3p, rno-miR-200a-3p, rno-miR-200b-3p, rno-miR-200b-5p, rno-miR-200c-3p, rno-miR-203a-3p, rno-miR-204-3p, rno-miR-204-5p, rno-miR-206-3p, rno-miR-207, rno-miR-20a-3p, rno-miR-20a-5p, rno-miR-20b-3p, rno-miR-20b-5p, rno-miR-21-3p, rno-miR-21-5p, rno-miR-210-3p, rno-miR-211-5p, rno-miR-212-3p, rno-miR-214-3p, rno-miR-216a-5p, rno-miR-218a-2-3p, rno-miR-218a-5p, rno-miR-219a-5p, rno-miR-22-3p,
rno-miR-22-5p, rno-miR-221-3p, rno-miR-222-3p, rno-miR-223-3p, rno-miR-224-5p, rno-miR-23a-3p, rno-miR-23a-5p, rno-miR-23b-3p, rno-miR-24-1-5p, rno-miR-24-3p, rno-miR-25-3p, rno-miR-25-5p, rno-miR-26a-5p, rno-miR-26b-3p, rno-miR-26b-5p, rno-miR-27a-3p, rno-miR-27a-5p, rno-miR-27b-3p, rno-miR-28-5p, rno-miR-290, rno-miR-291a-5p, rno-miR-292-5p, rno-miR-296-3p, rno-miR-296-5p, rno-miR-298-5p,
rno-miR-299a-5p, rno-miR-29a-3p, rno-miR-29a-5p, rno-miR-29b-3p, rno-miR-29b-5p, rno-miR-29c-3p, rno-miR-29c-5p, rno-miR-300-3p, rno-miR-301a-3p, rno-miR-301a-5p, rno-miR-301b-3p, rno-miR-30a-3p, rno-miR-30a-5p, rno-miR-30b-5p, rno-miR-30c-1-3p, rno-miR-30c-2-3p, rno-miR-30c-5p, rno-miR-30d-3p, rno-miR-30d-5p, rno-miR-30e-3p, rno-miR-30e-5p, rno-miR-31a-3p, rno-miR-31a-5p, rno-miR-32-5p, rno-miR-320-3p,
rno-miR-322-3p, rno-miR-322-5p, rno-miR-323-3p, rno-miR-324-3p, rno-miR-324-5p, rno-miR-325-3p, rno-miR-325-5p, rno-miR-326-3p, rno-miR-328a-3p, rno-miR-329-3p, rno-miR-33-5p, rno-miR-330-5p, rno-miR-331-3p, rno-miR-335, rno-miR-337-3p, rno-miR-338-3p, rno-miR-338-5p, rno-miR-339-3p, rno-miR-339-5p, rno-miR-340-3p, rno-miR-340-5p, rno-miR-342-3p, rno-miR-342-5p, rno-miR-343, rno-miR-344a-3p,
rno-miR-345-3p, rno-miR-345-5p, rno-miR-346, rno-miR-347, rno-miR-34a-5p, rno-miR-34b-3p, rno-miR-34b-5p, rno-miR-34c-3p, rno-miR-34c-5p, rno-miR-350, rno-miR-351-5p, rno-miR-352, rno-miR-361-5p, rno-miR-362-3p, rno-miR-362-5p, rno-miR-365-3p, rno-miR-369-5p, rno-miR-370-3p, rno-miR-374-5p, rno-miR-376a-3p, rno-miR-376a-5p, rno-miR-376b-3p, rno-miR-378a-3p, rno-miR-378a-5p, rno-miR-379-3p,
rno-miR-379-5p, rno-miR-380-5p, rno-miR-381-3p, rno-miR-382-5p, rno-miR-383-5p, rno-miR-384-3p, rno-miR-409a-3p, rno-miR-409a-5p, rno-miR-410-3p, rno-miR-411-5p, rno-miR-421-5p, rno-miR-423-3p, rno-miR-425-5p, rno-miR-429, rno-miR-431, rno-miR-433-3p, rno-miR-434-3p, rno-miR-449a-5p, rno-miR-450a-5p, rno-miR-451-5p, rno-miR-455-5p, rno-miR-466b-5p, rno-miR-466c-5p, rno-miR-483-3p, rno-miR-484,
rno-miR-487b-3p, rno-miR-488-3p, rno-miR-490-5p, rno-miR-495, rno-miR-497-5p, rno-miR-499-3p, rno-miR-499-5p, rno-miR-500-3p, rno-miR-503-5p, rno-miR-504, rno-miR-505-3p, rno-miR-532-3p, rno-miR-532-5p, rno-miR-539-5p, rno-miR-540-3p, rno-miR-541-5p, rno-miR-542-3p, rno-miR-542-5p, rno-miR-551b-3p, rno-miR-582-5p, rno-miR-592, rno-miR-598-3p, rno-miR-598-5p, rno-miR-652-3p, rno-miR-671,
rno-miR-672-5p, rno-miR-674-3p, rno-miR-674-5p, rno-miR-708-5p, rno-miR-742-3p, rno-miR-758-3p, rno-miR-760-3p, rno-miR-770-5p, rno-miR-7a-1-3p, rno-miR-7a-5p, rno-miR-7b, rno-miR-872-3p, rno-miR-872-5p, rno-miR-873-5p, rno-miR-874-3p, rno-miR-877, rno-miR-92b-3p, rno-miR-93-5p, rno-miR-935, rno-miR-96-5p, rno-miR-98-5p, rno-miR-99a-5p, rno-miR-99b-3p, rno-miR-99b-5p, rno-miR-9a-3p,
rno-miR-9a-5p
